G60033FS
Homo sapiens, Harmonizome dataset GlyGen Glycosylated Proteins

Link: https://glygen.org/glycan/G60033FS
Set type: glycan
Association: protein-ligand (chemical) associations curated from protein association studies
Measurement: association by literature curation

Genes (11):
- ACE2 (angiotensin converting enzyme 2)
- APOD (apolipoprotein D)
- HP (haptoglobin)
- IGHG4 (immunoglobulin heavy constant gamma 4 (G4m marker))
- IGHM (immunoglobulin heavy constant mu)
- LTBP1 (latent transforming growth factor beta binding protein 1)
- ORM1 (orosomucoid 1)
- ORM2 (orosomucoid 2)
- PPP6R3 (protein phosphatase 6 regulatory subunit 3)
- PRICKLE1 (prickle planar cell polarity protein 1)
- UMOD (uromodulin)
